# nuclear inner membrane organization

Organism: Macaca mulatta
Source: Gene Ontology annotations
Aspect: biological process
Evidence codes: IEA electronic annotation

A process that is carried out at the cellular level which results in the assembly, arrangement of constituent parts, or disassembly of the nuclear inner membrane.

Genes annotated directly (1):
- TARDBP (TAR DNA binding protein): involved in, IEA

Identifier: GO:0071765
Synonyms: nuclear inner membrane organisation
Parent terms: is a nuclear membrane organization
